Compounds and their targets, Probes & Drugs
Organism: Homo sapiens

SB-334860: GSK3A (biochemical pActivity 5.58); PIK3CD (inhibitor; biochemical pActivity 6.76); GSK3B (biochemical pActivity 5.58)
SB-333612: GSK3A (biochemical pActivity 5.85); GSK3B (biochemical pActivity 5.85); ATM (inhibitor; biochemical pActivity 6.58)
ABC1183: GSK3A (biochemical pActivity 6.18); GSK3B (biochemical pActivity 6.49)
GSK3-IN-2: GSK3A (biochemical pActivity 6.26); GSK3B (biochemical pActivity 6.26); CSNK1D (biochemical pActivity 6.26)
GS87: GSK3A (biochemical pActivity 6.35); GSK3B (biochemical pActivity 6.28)
BRD0705: GSK3A (biochemical pActivity 7.18); GSK3B (biochemical pActivity 6.29)
ML320 Analog: GSK3A (biochemical pActivity 7.89); GSK3B (biochemical pActivity 7.92); CDK5 (biochemical pActivity 5.75)
PD241673: GSK3A (biochemical pActivity 8.35); GSK3B (biochemical pActivity 8.47; cellular pActivity 6.62)
PD128361: GSK3A (biochemical pActivity 9.4)
PD172821: GSK3A (cellular pActivity 7.39); GSK3B (cellular pActivity 7.18)
SB-743899: GSK3A (inhibitor; biochemical pActivity 5.86); PRKCD (inhibitor; biochemical pActivity 5.7); GSK3B (biochemical pActivity 6.85)
SB-735297: GSK3A (inhibitor; biochemical pActivity 5.89); CDK2 (biochemical pActivity 6.19); GSK3B (biochemical pActivity 7.41)
RO0317373-001: GSK3A (inhibitor; biochemical pActivity 6.06); PRKCB (biochemical pActivity 5.12); PRKCG (biochemical pActivity 5.12)
SB-739245-AC: GSK3A (inhibitor; biochemical pActivity 6.19); CDK16 (inhibitor; biochemical pActivity 6.1); CDK17 (inhibitor; biochemical pActivity 6.06)
rucaparib metabolite M324: GSK3A (inhibitor; biochemical pActivity 6.24); PLK2 (inhibitor; biochemical pActivity 6.23)
SB-743341: GSK3A (inhibitor; biochemical pActivity 6.28); GSK3B (inhibitor; biochemical pActivity 5.97); MERTK (inhibitor; biochemical pActivity 5.76)
SB-737447: GSK3A (inhibitor; biochemical pActivity 6.3); CDK2 (biochemical pActivity 6.2); GSK3B (inhibitor; biochemical pActivity 6.19)
SB-742034-AC: GSK3A (inhibitor; biochemical pActivity 6.39); GSK3B (biochemical pActivity 7.85)
SB-390765: GSK3A (inhibitor; biochemical pActivity 7.08); GSK3B (biochemical pActivity 6.67)
PF-367: GSK3A (inhibitor; biochemical pActivity 8.02); MAPT (biochemical pActivity 6.33); GSK3B (inhibitor; biochemical pActivity 8.36; cellular pActivity 8.02)
AZD1080: GSK3A (inhibitor; biochemical pActivity 8.16); GSK3B (inhibitor; biochemical pActivity 7.51)
RO3206173-000: GSK3A (inhibitor; biochemical pActivity 8.22); GSK3B (inhibitor; biochemical pActivity 8.07)
BI-5521: GSK3A (inhibitor; biochemical pActivity 8.7); GSK3B (inhibitor; biochemical pActivity 8.3)
SGC-GSK3-1: GSK3A (inhibitor; biochemical pActivity 9.0; cellular pActivity 8.34); GSK3B (inhibitor; biochemical pActivity 8.7; cellular pActivity 7.92)
SGC-CDKL5/GSK3-1: GSK3A (inhibitor; cellular pActivity 8.0); GSK3B (inhibitor; cellular pActivity 7.46); CDKL5 (inhibitor; cellular pActivity 8.46)
PD008435: GSK3B (biochemical pActivity 10.3)
PD044722: GSK3B (biochemical pActivity 4.16)
PD079285: GSK3B (biochemical pActivity 4.4)
ML320 Analog: GSK3B (biochemical pActivity 4.47); GSK3A (biochemical pActivity 7.2)
GW827105X: GSK3B (biochemical pActivity 4.5); CDC42BPG (inhibitor; biochemical pActivity 5.72)
GW829115X: GSK3B (biochemical pActivity 4.51); FLT4 (inhibitor; biochemical pActivity 6.2)
PD242469: GSK3B (biochemical pActivity 4.54)
PD242855: GSK3B (biochemical pActivity 4.54)
PD183348: GSK3B (biochemical pActivity 4.64)
PHTHALIMIDE: GSK3B (biochemical pActivity 4.69)
WAY-358024: GSK3B (biochemical pActivity 4.74)
PD183443: GSK3B (biochemical pActivity 4.98)
PD218231: GSK3B (biochemical pActivity 5.0); GSK3A (biochemical pActivity 5.13)
WAY-646042: GSK3B (biochemical pActivity 5.06); GSK3A (biochemical pActivity 4.95)
PD186989: GSK3B (biochemical pActivity 5.07)
